Gene list: ceramide metabolic process (GO:0006672)
Species: Danio rerio
Database: FishEnrichr library GO Biological Process 2018
Set type: genes annotated to a Gene Ontology biological process

Genes (24):
asah2, cers1, cers2a, cers2b, cers3a, cers3b, cers4a, cers4b, cers5, cers6, degs1, degs2, neu3, neu4, ormdl1, ormdl2, ormdl3, samd8a, sgms1a, sgms1b, sgms2a, sgms2b, smpd1, smpd2a
